PMC2757120 F1
Homo sapiens, Enrichr library PFOCR Pathways 2023

Study: PMC2757120
Set type: genes read from a pathway figure of a published paper
Resource: https://pfocr.wikipathways.org/

Genes (9):
GSK3B, TSC1, PDK1, RHEB, IRS1, PTEN, JUN, TSC2, MYC
